HOXB2 (homeobox B2)
Homo sapiens, ChEA3 tissue library, urinary

Content: genes co-expressed with the factor in samples of this tissue

Co-expressed genes (300):
GABARAP, ZBED3, HOXB6, HOXA7, IFITM2, CALHM6, HOXB7, HOXC10, ZNF428, CXXC5, RP11-425L10.1, HOXA3, IFNG, CDK2AP2, IGHGP, RP11-230C9.1, SRP14, HOXB5, SIX5, RP11-12M9.3, MAPK8IP1, KLF2, PCBP1, RPL7P9, RP11-467J12.4,
YPEL3, GAL3ST3, TMEM258, RPL18AP3, TERF2IP, BACC1, RP11-253E3.1, HOXA10, HOXB8, HOXB4, RAB11B, SOCS1, PAX2, CRIP2, DDAH2, FN3KRP, VAMP2, FIZ1, RP11-345J4.6, ARMCX3, MT-ND3, TMEM178A, KLRF1, RPS3AP6, TRAC,
RPL23AP59, IFITM3, CCL8, AC092933.3, TRGC2, CCL4L2, CDKN1C, DTX3, CTA-276O3.4, RTL8C, AC008759.1, SPSB3, CTDNEP1, RNASEK, PTMS, ZNF467, HCST, IRX2, HOXA4, CCL4, RPS23P8, MAX, MTND6P4, ZBTB46, HOXA5,
AC000095.12, SERF2, FXYD6, CD8B, MT-ATP8, RP11-434D12.1, RNF166, CBX4, HOXA9, CLDN3, PLEKHO1, USF2, RP11-302F12.1, NR2F2, RP11-51F16.8, HOXB3, TRABD2B, JMJD8, RPL23AP74, CTD-2184D3.1, RP11-40C6.2, RBM4, TSHZ1, TMEM205, ATP6V0C,
FCGR1A, IRX1, CD27, IER2, AC008914.1, GZMA, WHR1, MTND1P23, SIT1, ZFTA, RPS19P3, SPOCK2, FOXC2, HOXD3, HOXD4, SDR39U1, CMTM7, PABPN1, GADD45B, SLC25A29, FCRL6, IGFBP7, PALM, TPSG1, XCL2,
SSBP3, IGFLR1, IGHG3, CTD-2320J21.1, FAM110B, FSCN3, FAM89B, DNAL4, RP5-1174J21.1, CAPN12, GGTA1P, CD48, ISCU, SMO, GZMK, GTF2IP1, MTND4P24, RP11-404E12.1, CD37, BCAM, CCDC152, DCANP1, WDR83OS, RPL41P2, TRIR,
TCF7L2, IGLC7, HLA-DRB3, PMF1, AC005786.3, FGFBP2, RP5-1099D15.1, SLC22A17, CST3, GPS2, SIGLEC17P, PPP2CB, TMEM98, ABHD16A, RNASE1, HLA-DPB1, IGHG4, RP11-834C11.7, CH17-8C20.5, SMCO4, NOP53, NUDT3, SORBS3, ELFN1, EOMES,
CACFD1, SIRPG, RPL13AP6, PAX8, FAM171A1, BEND7, CLEC9A, PARP16, PEX39, TMEM35B, DENND6B, MTND6P3, VPS37D, EIF1P3, NR2F1, MGC2752, ATP5MC2, KCNE5, JUND, AC005255.3, ZNF404, CCM2L, MMP24OS, TRDC, MTURN,
GLIS2, TZMP1, GPR65, HEPACAM, CH17-5A7.1, IRF2BPL, ARSD, AC240274.1, CELF6, CLSTN3, NUAK2, GABARAPL1, GMFG, ARL6IP4, GPR162, TMEM200C, RP11-388M20.7, IGLC1, TPSAB1, GRAMD1A, CPNE5, RBM4B, LHX1, SIGLEC7, NBPF15,
RIPOR1, OBSL1, MSH5-SAPCD1, CXCR3, RP11-106M3.2, DUSP8, HOXC6, NPIPP1, RP11-563H6.1, COQ10A, ZSCAN18, CD3D, COX17, IGKJ4, UBE2L3, RP11-277P12.6, KCNQ1, NSFL1C, TBX21, CTD-2528L19.3, ZDHHC14, ZNF579, AC009336.19, TRIL, SOX18,
RP11-283C24.2, BLNK, TP53I13, RABL2A, HOXD9, RFX1, LTB, TRMT112, DERL3, CNPPD1, VASN, H1-10, C1QA, VPS51, SLC25A28, AF277315.13, TCEA2, CLEC4A, AC007347.1, UNC119B, RPS29, RING1, ASRGL1, ORAI1, GIMAP7,
SEC11C, TAGAP, EGR2, RP11-24C14.1, RTL8A, CRTC1, RP11-467L13.5, TOMM7, RNF5, UNCX, PDE6B, DYNLRB1, SLC39A13, SALL1, NSMCE3, MT-ND2, CD72, GNG7, MRPL34, AP000344.4, HOXA11, MPHOSPH8, REC8, TMSB4XP4, AC011043.1
